Organism: Mus musculus
Source: Alliance of Genome Resources disease annotations
Evidence codes: IEA electronic annotation; TAS traceable author statement

Associated genes (2):
- Npc1l1 (NPC1 like intracellular cholesterol transporter 1): implicated via orthology, IEA based on NCR1 (Sce)
- Npc1 (NPC intracellular cholesterol transporter 1): implicated, TAS (Npc1<tm1Tacf>) PMID:28167839; TAS PMID:28167839 | implicated via orthology, IEA based on NCR1 (Sce), NPC1 (Hsa), Npc1a (Dme), npc1 (Dre)

Disease: Niemann-Pick disease type C1
A Niemann-Pick disease that has material basis in an autosomal recessive mutation of the NPC1 gene on chromosome 18q11.2.
Identifier: DOID:0070113
Synonyms: Neurovisceral Storage Disease with Vertical Supranuclear Ophthalmoplegia; Niemann Pick Disease, Chronic Neuronopathic Form; Niemann Pick disease, Subacute Juvenile Form; Niemann-Pick disease type C1, adult form; Niemann-Pick disease type C1, juvenile form; Niemann-Pick disease with cholesterol esterification block
Parent terms: is a Niemann-Pick disease
